Organism: Homo sapiens
Source: HGNC gene groups

Members (4):
SLC37A1 SLC37A2 SLC37A3 SLC37A4

Gene group: Solute carrier family 37 (SLC37)
References: PMID:23506893.
Identifier: HGNC group 2189
Parent terms: subgroup of Solute carrier families (SLC)
